# dUTP diphosphatase activity

Organism: Bos taurus
Source: Gene Ontology annotations
Aspect: molecular function
Evidence codes: IBA biological aspect of ancestor; IEA electronic annotation

Catalysis of the reaction: dUTP + H2O = dUMP + H+ + diphosphate.

Genes annotated directly (2):
- DUT (deoxyuridine triphosphatase): enables, IEA; IBA
- A0ABI0P0L4: enables, IEA

Identifier: GO:0004170
Synonyms: dUTP pyrophosphatase activity
Parent terms: is a nucleoside triphosphate diphosphatase activity
